# arylesterase activity

Organism: Drosophila melanogaster
Source: Gene Ontology annotations
Aspect: molecular function
Evidence codes: IEA electronic annotation; ISS sequence or structural similarity

Catalysis of the reaction: a phenyl acetate + H2O = a phenol + acetate.

Genes annotated directly (2):
- Hmu (Hemomucin): enables, ISS
- Ssl2 (Strictosidine synthase-like 2): enables, IEA; ISS

Identifier: GO:0004064
Parent terms: is a carboxylic ester hydrolase activity
